Organism: Homo sapiens
Source: Enrichr library DisGeNET
Set type: genes associated with a disease
Resource: https://www.disgenet.org

Genes (134):
- ACAD8 (acyl-CoA dehydrogenase family member 8)
- AHR (aryl hydrocarbon receptor)
- AICDA (activation induced cytidine deaminase)
- AKR1B1 (aldo-keto reductase family 1 member B)
- ANGPTL2 (angiopoietin like 2)
- APEX2 (apurinic/apyrimidinic endodeoxyribonuclease 2)
- ATF3 (activating transcription factor 3)
- ATG5 (autophagy related 5)
- ATG9A (autophagy related 9A)
- ATP12A (ATPase H+/K+ transporting non-gastric alpha2 subunit)
- ATP6V0A2 (ATPase H+ transporting V0 subunit a2)
- ATP6V0A4 (ATPase H+ transporting V0 subunit a4)
- CARD9 (caspase recruitment domain family member 9)
- CASP1 (caspase 1)
- CAT (catalase)
- CBS (cystathionine beta-synthase)
- CCL20 (C-C motif chemokine ligand 20)
- CCL3 (C-C motif chemokine ligand 3)
- CCL4 (C-C motif chemokine ligand 4)
- CCND1 (cyclin D1)
- CCR1 (C-C motif chemokine receptor 1)
- CCR2 (C-C motif chemokine receptor 2)
- CCR6 (C-C motif chemokine receptor 6)
- CD37 (CD37 molecule)
- CD40LG (CD40 ligand)
- CEACAM1 (CEA cell adhesion molecule 1)
- CHI3L1 (chitinase 3 like 1)
- CHIT1 (chitinase 1)
- CLEC4D (C-type lectin domain family 4 member D)
- CLEC6A (C-type lectin domain containing 6A)
- CLEC7A (C-type lectin domain containing 7A)
- CRP (C-reactive protein)
- CTSD (cathepsin D)
- CXCL1 (C-X-C motif chemokine ligand 1)
- CXCL10 (C-X-C motif chemokine ligand 10)
- CXCL2 (C-X-C motif chemokine ligand 2)
- CXCL8 (C-X-C motif chemokine ligand 8)
- CYBB (cytochrome b-245 beta chain)
- CYP51A1 (cytochrome P450 family 51 subfamily A member 1)
- DECR1 (2,4-dienoyl-CoA reductase 1)
- DNAH8 (dynein axonemal heavy chain 8)
- DUOX1 (dual oxidase 1)
- DUOX2 (dual oxidase 2)
- DVL2 (dishevelled segment polarity protein 2)
- ELANE (elastase, neutrophil expressed)
- ELK3 (ETS transcription factor ELK3)
- EMP1 (epithelial membrane protein 1)
- FANCD2 (FA complementation group D2)
- FCGR2A (Fc gamma receptor IIa)
- FCRL6 (Fc receptor like 6)
- FH (fumarate hydratase)
- FLAD1 (flavin adenine dinucleotide synthetase 1)
- GDF15 (growth differentiation factor 15)
- GPSM1 (G protein signaling modulator 1)
- HAMP (hepcidin antimicrobial peptide)
- HIF1A (hypoxia inducible factor 1 subunit alpha)
- HSP90AA1 (heat shock protein 90 alpha family class A member 1)
- HSPD1 (heat shock protein family D (Hsp60) member 1)
- IDO1 (indoleamine 2,3-dioxygenase 1)
- IFNA13 (interferon alpha 13)
- IFNG (interferon gamma)
- IGF2R (insulin like growth factor 2 receptor)
- IL10 (interleukin 10)
- IL17A (interleukin 17A)
- IL17D (interleukin 17D)
- IL17RA (interleukin 17 receptor A)
- IL17RC (interleukin 17 receptor C)
- IL1B (interleukin 1 beta)
- IL1RN (interleukin 1 receptor antagonist)
- IL22 (interleukin 22)
- IL23A (interleukin 23 subunit alpha)
- IL23R (interleukin 23 receptor)
- IL6 (interleukin 6)
- ISG20 (interferon stimulated exonuclease gene 20)
- ITGA10 (integrin subunit alpha 10)
- ITGAX (integrin subunit alpha X)
- ITGB2 (integrin subunit beta 2)
- JAG1 (jagged canonical Notch ligand 1)
- LAMC2 (laminin subunit gamma 2)
- LAMP1 (lysosome associated membrane protein 1)
- LBR (lamin B receptor)
- LRRCC1 (leucine rich repeat and coiled-coil centrosomal protein 1)
- LTBR (lymphotoxin beta receptor)
- LYZ (lysozyme)
- MAP3K7 (mitogen-activated protein kinase kinase kinase 7)
- MARCO (macrophage receptor with collagenous structure)
- MBL2 (mannose binding lectin 2)
- MBL3P (mannose-binding lectin family member 3, pseudogene)
- MDK (midkine)
- MECOM (MDS1 and EVI1 complex locus)
- MECP2 (methyl-CpG binding protein 2)
- MEP1A (meprin A subunit alpha)
- MTOR (mechanistic target of rapamycin kinase)
- NECTIN1 (nectin cell adhesion molecule 1)
- NLRP3 (NLR family pyrin domain containing 3)
- NOD1 (nucleotide binding oligomerization domain containing 1)
- NOD2 (nucleotide binding oligomerization domain containing 2)
- NR1I2 (nuclear receptor subfamily 1 group I member 2)
- PGLYRP1 (peptidoglycan recognition protein 1)
- PLA2G2A (phospholipase A2 group IIA)
- PLA2G6 (phospholipase A2 group VI)
- PRF1 (perforin 1)
- PSEN1 (presenilin 1)
- PTX3 (pentraxin 3)
- RASD1 (ras related dexamethasone induced 1)
- RMC1 (regulator of MON1-CCZ1)
- RNASEH2C (ribonuclease H2 subunit C)
- S100A10 (S100 calcium binding protein A10)
- SCD (stearoyl-CoA desaturase)
- SEMA6A (semaphorin 6A)
- SFTPD (surfactant protein D)
- SLC30A1 (solute carrier family 30 member 1)
- SLC30A10 (solute carrier family 30 member 10)
- SNUPN (snurportin 1)
- SOD1 (superoxide dismutase 1)
- SSPN (sarcospan)
- STAT1 (signal transducer and activator of transcription 1)
- STAT3 (signal transducer and activator of transcription 3)
- TCIRG1 (T cell immune regulator 1, ATPase H+ transporting V0 subunit a3)
- TLR2 (toll like receptor 2)
- TLR3 (toll like receptor 3)
- TLR4 (toll like receptor 4)
- TLR6 (toll like receptor 6)
- TLR9 (toll like receptor 9)
- TMED1 (transmembrane p24 trafficking protein 1)
- TNF (tumor necrosis factor)
- TREM1 (triggering receptor expressed on myeloid cells 1)
- TREX1 (three prime repair exonuclease 1)
- TRIM62 (tripartite motif containing 62)
- TXN (thioredoxin)
- VDR (vitamin D receptor)
- WAS (WASP actin nucleation promoting factor)
- XPNPEP1 (X-prolyl aminopeptidase 1)
- ZC3H12A (zinc finger CCCH-type containing 12A)

Gene list: Mycoses
